HYDROXYPROGESTERONE CAPROATE (USP)
Homo sapiens, DGIdb

Targets (4):
- ABCB11 (ATP binding cassette subfamily B member 11): DTC
- NFE2L2 (NFE2 like bZIP transcription factor 2): DTC
- NPSR1 (neuropeptide S receptor 1): DTC
- PGR (progesterone receptor): agonist; ChEMBL
